Transcription factor: SOX1 (SRY-box transcription factor 1)
Species: Homo sapiens
Database: ChEA3 tissue library, retina
Content: genes co-expressed with the factor in samples of this tissue

Co-expressed genes (300):
CRYGA, CRYGD, OVOL1, TMEM114, KRT14, CALML5, SAA1, LGALS7B, DSG3, AL031664.1, S100A9, GJA8, CRYBB1, LGSN, CRYGB, MMP3, BFSP2, CRNN, S100A14, SPRR3, CRYGS, CRCT1, SPRR1A, LY6D, SPRR1B,
KRT6A, KRT6C, SPRR2A, DEFB4A, CRYBA4, GNA15, DEFB4B, KRT6B, CSTA, OR4A12P, HCAR3, TRBJ1-4, CRYBB3, GPR15LG, SPRR2E, SERPINB3, IGHV3-65, CRYBA2, KRT16, SPRR2D, BFSP1, CRYBB2, IGHV3OR16-8, MIP, CTC-518B2.8,
MT1CP, ADRA2A, RP11-597M17.2, GJA3, CRYBA1, LENEP, RP11-96J19.1, CSF3, TMPRSS11D, RP11-483E23.5, MAFB, KRT24, POU5F1P7, CH17-212P11.5, AC007742.3, ELOCP26, EHF, TRAV8-4, LYVE1, KRT5, COL17A1, PI3, OR4A16, RNASEH2CP1, LIM2,
CAMP, LAD1, KRT17, CHI3L1, FGFBP1, YWHAEP7, FABP5P7, AL365273.1, ALOX15B, APOD, HCAR2, BOLA3P2, PRYP4, TRAV20, UGT1A3, KRTDAP, ST14, TGM1, CCL21, KIAA0040, CLDN17, FOXE3, IGHV4-55, MMP10, OR7C1,
UPK3BL1, RARRES1, RP11-123G9.1, SAA2, TMEM100, GJB2, DMRTA2, LYPD3, CLCA2, CHI3L2, RSPO4, IGHV1-45, MUC21, MARCO, HSD11B1, KRT16P4, UPK1B, SIGLEC7, AQP7P5, TACSTD2, AQP5, AGR2, AEBP1, LGALS7, SPATA20P1,
RP11-511B23.4, SCEL, ESRP1, AC087499.9, APOBEC3A, IL1RN, SPRR2G, PLA2G2A, GPR87, MYOC, MT1A, MPZL2, KRT12, TNS4, CBLC, ZNF750, ADH7, RP11-552J9.1, SIGLEC12, DEFB1, ETNPPL, AQP3, EVPL, RP11-147B8.3, CALML3,
IVL, FAT2, ZNF886P, CPAMD8, CLDN8, IGHV1-58, CNFN, S100A2, YWHAEP3, CEACAM5, IRF4, SERPING1, RPS23P8, CERS3, HCG22, XKRYP3, RHOU, ITGB6, ANGPTL7, VN1R64P, PTK6, MRC1, RP11-244E17.1, WNT1, SPINK5,
ALDH1A1, SLURP1, HGD, GJB6, TMPRSS4, RBBP8NL, CTD-2515C13.1, EDN3, CEACAM6, C1orf116, RP11-123J14.1, GJB5, KLK5, COL21A1, SCARA5, XDH, SPRR2B, IL20RB, C6orf15, TMIE, DUOXA1, CCKAR, CLCA4, USP9YP25, TP63,
RAB28P3, KERA, F13A1, RP11-380D15.2, TMEM273, IFITM1, USP9YP2, CYP1B1, CD163, SLC6A14, S100A8, RP11-597M17.3, FABP5, MFSD6L, VGLL1, NAMPT, LMX1B, CH507-152C13.3, VIT, TSC22D1, DSG1, IL18RAP, SULT2B1, KRT3, GALNT3,
IRF6, BOC, AQP7P3, CFAP144P2, MS4A4A, P2RY14, RGS2, BICDL2, C4B_2, PLPP3, IL20RA, TRIM29, CXCL17, SLPI, FAM3D, KLK6, KRT13, SAA4, FAM20A, SDR16C5, IGHV1-3, SLC34A2, CYP4F32P, ADORA2BP1, ABCA12,
RASSF5, TGFB3, PLVAP, RP11-715L17.1, FAM8A5P, SCP2D1, NOD2, VENTXP5, AP000867.14, KRT1, RP11-740N7.3, CSRP2, SIGLEC1, GRHL1, CRISPLD2, KRT23, DEFB104A, GPHB5, EPS8L1, CEACAM4, VCAM1, CD209, PRX, IGF2, SAT1,
SCUBE1, CPB1, OTX1, DSC3, ANO1, SCNN1A, SLC25A18P1, ERICH5, IKZF2, MLANA, AC233755.2, GPR101, MMP27, PERP, PTGS2, B3GNT3, MUC22, CH17-262H11.1, COMP, ZNF970P, RP11-846F4.11, SPTSSA, DCN, F5, NECTIN4
